# PRE-TREATMENT VIRAL LOAD IN HIV-1

Organism: Homo sapiens
Source: Enrichr library GWAS Catalog 2025
Set type: genes mapped to variants associated with a trait
Resource: https://www.ebi.ac.uk/gwas

Genes (66):
- FBN3 (fibrillin 3)
- PCNT (pericentrin)
- ALK (ALK receptor tyrosine kinase)
- DCK (deoxycytidine kinase)
- CUX2 (cut like homeobox 2)
- LENG1 (leukocyte receptor cluster member 1)
- ZBTB7C (zinc finger and BTB domain containing 7C)
- SLC9A9 (solute carrier family 9 member A9)
- AKR7A2 (aldo-keto reductase family 7 member A2)
- RPS6KA2 (ribosomal protein S6 kinase A2)
- BSDC1 (BSD domain containing 1)
- FUT9 (fucosyltransferase 9)
- TSSK3 (testis specific serine kinase 3)
- POU2F1 (POU class 2 homeobox 1)
- MAGI1 (membrane associated guanylate kinase, WW and PDZ domain containing 1)
- ZNF704 (zinc finger protein 704)
- KCNIP1 (potassium voltage-gated channel interacting protein 1)
- RAP1GAP2 (RAP1 GTPase activating protein 2)
- DNAJC27 (DnaJ heat shock protein family (Hsp40) member C27)
- TMC4 (transmembrane channel like 4)
- SLC2A1 (solute carrier family 2 member 1)
- ST14 (ST14 transmembrane serine protease matriptase)
- CLEC18B (C-type lectin domain family 18 member B)
- SLC66A1 (solute carrier family 66 member 1)
- LRP4 (LDL receptor related protein 4)
- HLA-B (major histocompatibility complex, class I, B)
- PPP1CB (protein phosphatase 1 catalytic subunit beta)
- CADPS (calcium dependent secretion activator)
- ABCF2 (ATP binding cassette subfamily F member 2)
- RNF130 (ring finger protein 130)
- ABTB2 (ankyrin repeat and BTB domain containing 2)
- TRIM27 (tripartite motif containing 27)
- PRDM10 (PR/SET domain 10)
- NCBP2 (nuclear cap binding protein subunit 2)
- CREBBP (CREB binding lysine acetyltransferase)
- CD247 (CD247 molecule)
- PBX1 (PBX homeobox 1)
- DNAJC18 (DnaJ heat shock protein family (Hsp40) member C18)
- RHOH (ras homolog family member H)
- CDCA7L (cell division cycle associated 7 like)
- TRPM6 (transient receptor potential cation channel subfamily M member 6)
- STX11 (syntaxin 11)
- MKRN3 (makorin ring finger protein 3)
- FGF1 (fibroblast growth factor 1)
- CBS (cystathionine beta-synthase)
- PIGZ (phosphatidylinositol glycan anchor biosynthesis class Z (Gwada blood group))
- LARS2 (leucyl-tRNA synthetase 2, mitochondrial)
- RGCC (regulator of cell cycle)
- MBNL2 (muscleblind like splicing regulator 2)
- FANCL (FA complementation group L)
- CYP3A4 (cytochrome P450 family 3 subfamily A member 4)
- CCRL2 (C-C motif chemokine receptor like 2)
- CCBE1 (collagen and calcium binding EGF domains 1)
- VAV2 (vav guanine nucleotide exchange factor 2)
- IGSF21 (immunoglobin superfamily member 21)
- COLEC11 (collectin subfamily member 11)
- CREB5 (cAMP responsive element binding protein 5)
- SUGCT (succinyl-CoA:glutarate-CoA transferase)
- LRMDA (leucine rich melanocyte differentiation associated)
- NTM (neurotrimin)
- CCT8L2 (chaperonin containing TCP1 subunit 8 like 2)
- KERA (keratocan)
- FAM229A (family with sequence similarity 229 member A)
- ZNF90 (zinc finger protein 90)
- PLD5 (phospholipase D family member 5)
- NCBP2AS2 (NCBP2 antisense 2 (head to head))
